Organism: Homo sapiens
Source: DisGeNET, all sources
Class: Neoplastic Process

Score below 0.1, mostly text-mined (16):
- FGFR1 (fibroblast growth factor receptor 1)
- CD34 (CD34 molecule)
- TET2 (tet methylcytosine dioxygenase 2)
- RUNX1T1 (RUNX1 partner transcriptional co-repressor 1)
- CSF3R (colony stimulating factor 3 receptor)
- DNMT3A (DNA methyltransferase 3 alpha)
- EZH2 (enhancer of zeste 2 polycomb repressive complex 2 subunit)
- FLT3 (fms related receptor tyrosine kinase 3)
- JAK2 (Janus kinase 2)
- NUP98 (nucleoporin 98 and 96 precursor)
- PML (PML nuclear body scaffold)
- RARA (retinoic acid receptor alpha)
- ZMYM2 (zinc finger MYM-type containing 2)
- RPL23 (ribosomal protein L23)
- STAG2 (STAG2 cohesin complex component)
- ASXL1 (ASXL transcriptional regulator 1)

Disease: Transformation to acute myeloid leukaemia
UMLS: C4324477
